Organism: Macaca mulatta
Source: Gene Ontology annotations
Aspect: molecular function
Evidence codes: IBA biological aspect of ancestor; IEA electronic annotation

Genes annotated directly (1):
- QRFP (pyroglutamylated RFamide peptide): enables, IBA; IEA

GO term: orexigenic neuropeptide QRFP receptor binding
Binding to an orexigenic neuropeptide QRFP receptor.
Identifier: GO:0031854
Parent terms: is a neuropeptide receptor binding
